# cranial vault

Organism: Danio rerio
Source: Alliance of Genome Resources curated wild-type expression
Aspect: zebrafish anatomy

Anatomical cluster of skeletal elements that forms the roof over the brain.

Genes expressed here (3):
- st3gal2 (ST3 beta-galactoside alpha-2,3-sialyltransferase 2): (Pharyngula:Prim-25, RNA in situ) PMID:25534026
- sgms2a (sphingomyelin synthase 2a): (Juvenile:Days 30-44, RNA-seq) PMID:41143154
- msmo1 (methylsterol monooxygenase 1): (Adult, RT-PCR) PMID:32430393

Further genes annotated to more specific terms (21):
- bglap (bone gamma-carboxyglutamate protein)
- col10a1a (collagen, type X, alpha 1a)
- col1a1a (collagen, type I, alpha 1a)
- cyp26b1 (cytochrome P450 family 26 subfamily B member 1)
- fgf20a (fibroblast growth factor 20a)
- fgfr1a (fibroblast growth factor receptor 1a)
- fgfr1b (fibroblast growth factor receptor 1b)
- fgfr2 (fibroblast growth factor receptor 2)
- fgfr3 (fibroblast growth factor receptor 3)
- foxq1a (forkhead box Q1a)
- gli1 (GLI family zinc finger 1)
- grem1a (gremlin 1a, DAN family BMP antagonist)
- il11ra (interleukin 11 receptor subunit alpha)
- prrx1a (paired related homeobox 1a)
- runx2a (RUNX family transcription factor 2a)
- runx2b (RUNX family transcription factor 2b)
- sp7 (Sp7 transcription factor)
- sparc (secreted protein, acidic, cysteine-rich (osteonectin))
- spp1 (secreted phosphoprotein 1)
- tcf12 (transcription factor 12)
- twist1b (twist family bHLH transcription factor 1b)

Identifier: ZFA:0005606
Synonyms: calvaria; calvarium
Parent terms: is a anatomical cluster; part of neurocranium
Child terms with annotated genes: parietal bone (4); frontal bone (8); supraoccipital (1); inter-frontal joint (12); inter-parietal joint (5); frontal-parietal joint (10)
